Organism: Arabidopsis thaliana
Source: Gene Ontology annotations
Aspect: biological process
Evidence codes: IMP mutant phenotype

Genes annotated directly (2):
- NSN1 (GTP-binding family protein): involved in, IMP PMID:22058024
- AN (NAD(P)-binding Rossmann-fold superfamily protein): involved in, IMP PMID:19843316

GO term: regulation of epidermal cell differentiation
Any process that modulates the frequency, rate or extent of epidermal cell differentiation.
Identifier: GO:0045604
Parent terms: is a regulation of epithelial cell differentiation; is a regulation of epidermis development
Regulates: regulates epidermal cell differentiation
